Organism: Homo sapiens
Source: HGNC gene groups

Members (1):
- RAN (RAN, member RAS oncogene family)

Gene group: RAN family GTPases (RAN)
Identifier: HGNC group 391
Parent terms: subgroup of Ras small GTPase superfamily
